Bladder pain syndrome
Homo sapiens, DisGeNET, all sources

UMLS: C3160917
Class: Disease or Syndrome

Score below 0.1, mostly text-mined (20):
- NGF (nerve growth factor)
- TAC1 (tachykinin precursor 1)
- ADCYAP1 (adenylate cyclase activating polypeptide 1)
- ANXA1 (annexin A1)
- AOAH (acyloxyacyl hydrolase)
- BDNF (brain derived neurotrophic factor)
- MS4A1 (membrane spanning 4-domains A1)
- CRH (corticotropin releasing hormone)
- INPP5D (inositol polyphosphate-5-phosphatase D)
- MIF (macrophage migration inhibitory factor)
- SCN9A (sodium voltage-gated channel alpha subunit 9)
- TACR1 (tachykinin receptor 1)
- TNF (tumor necrosis factor)
- TNFAIP6 (TNF alpha induced protein 6)
- UPK3A (uroplakin 3A)
- VEGFA (vascular endothelial growth factor A)
- WNT11 (Wnt family member 11)
- PART1 (prostate androgen-regulated transcript 1)
- MZB1 (marginal zone B and B1 cell specific protein)
- KRT20 (keratin 20)
